Phenotype: rhombomere 5 development
Species: Danio rerio
Database: ZFIN single-gene phenotypes, by affected structure or process
Description: The process whose specific outcome is the progression of rhombomere 5 over time, from its formation to the mature structure. Rhombomeres are transverse segments of the developing rhombencephalon. Rhombomeres are lineage restricted, express different genes from one another, and adopt different developmental fates. Rhombomeres are numbered in anterior to posterior order.
Identifier: GO:0021571
Parent terms: is a rhombomere development
Aspect: biological process

Genes whose perturbation gives this phenotype (1):
- mafba (MAF bZIP transcription factor Ba): (disrupted) mafba<b337/b337> ZDB-PUB-120127-4
